Organism: Caenorhabditis elegans
Source: Alliance of Genome Resources curated wild-type expression

Genes expressed here (3):
- egl-18 (Putative transcription factor egl-18): (Nematoda Life Stage, in situ reporter) PMID:11532911
- elt-6 (Transcription factor elt-6): (Nematoda Life Stage, in situ reporter) PMID:11532911
- ten-1 (EGF-like domain-containing protein;Teneurin-1;Tox-GHH domain-containing protein): (Nematoda Life Stage, in situ reporter) PMID:15936327

Structure: ABplpappap
embryonic cell
Identifier: WBbt:0006621
Parent terms: is a apoptotic cell; is a embryonic cell
